PD228431
Homo sapiens, Probes & Drugs

Targets (14):
- TGR: biochemical pActivity 4.65
- FFP: biochemical pActivity 5.45
- ALDH1A1 (aldehyde dehydrogenase 1 family member A1): biochemical pActivity 4.9
- ALDOA (aldolase, fructose-bisphosphate A): biochemical pActivity 4.0
- HSD17B10 (hydroxysteroid 17-beta dehydrogenase 10): biochemical pActivity 5.05
- TSHR (thyroid stimulating hormone receptor): biochemical pActivity 5.3
- FBXO3 (F-box protein 3): biochemical pActivity 5.43
- KDM4E (lysine demethylase 4E): biochemical pActivity 4.6
- MAPT (microtubule associated protein tau): biochemical pActivity 4.78
- ALOX15 (arachidonate 15-lipoxygenase): biochemical pActivity 5.2
- APBA1 (amyloid beta precursor protein binding family A member 1): biochemical pActivity 4.93
- CACNA1B (calcium voltage-gated channel subunit alpha1 B): biochemical pActivity 4.93
- HPGD (15-hydroxyprostaglandin dehydrogenase): biochemical pActivity 5.05
- FTL (ferritin light chain): biochemical pActivity 4.45
